Organism: Homo sapiens
Source: Harmonizome dataset GeneRIF Biological Term Annotations
Set type: biological term
Association: gene-biological term associations from literature-supported statements describing functions of genes
Measurement: association by literature curation

Genes (12):
- DSC3 (desmocollin 3)
- EIF2S3 (eukaryotic translation initiation factor 2 subunit gamma)
- F8 (coagulation factor VIII)
- FHL1 (four and a half LIM domains 1)
- FOXP3 (forkhead box P3)
- IL9R (interleukin 9 receptor)
- MTOR (mechanistic target of rapamycin kinase)
- NUP153 (nucleoporin 153)
- PDHA1 (pyruvate dehydrogenase E1 subunit alpha 1)
- SMPX (small muscle protein X-linked)
- TIMP1 (TIMP metallopeptidase inhibitor 1)
- ZFX (zinc finger protein X-linked)

Gene set: xchromosomal
